# CBX4 (chromobox 4)

Organism: Homo sapiens
Source: TransmiR v3, ChIP-seq

Level 1: binding at a predicted promoter (12):
hsa-mir-6770-3, hsa-mir-6511a-2, hsa-mir-3180-1, hsa-mir-4442, hsa-mir-3180-3, hsa-mir-6770-2, hsa-mir-744, hsa-mir-3180-2, hsa-mir-424, hsa-mir-3648-2, hsa-mir-503, hsa-mir-10396a

Level 2: binding at a promoter supported by high-throughput data (3):
- hsa-mir-6511a-1
- hsa-mir-6770-1
- hsa-mir-1909
